Gene list: WP_OMEGA_9_FATTY_ACID_SYNTHESIS
Species: Mus musculus
Database: MSigDB 2026.2.Mm, WikiPathways
Description: Omega 9 fatty acid synthesis
Exact source: WP4351

Members (14):
- Acsl3 (acyl-CoA synthetase long-chain family member 3)
- Acot1 (acyl-CoA thioesterase 1)
- Acsl4 (acyl-CoA synthetase long-chain family member 4)
- Elovl5 (ELOVL fatty acid elongase 5)
- Fads2 (fatty acid desaturase 2)
- Acot2 (acyl-CoA thioesterase 2)
- Elovl6 (ELOVL fatty acid elongase 6)
- Acsl1 (acyl-CoA synthetase long-chain family member 1)
- Fads1 (fatty acid desaturase 1)
- Elovl2 (ELOVL fatty acid elongase 2)
- Elovl1 (ELOVL fatty acid elongase 1)
- Scd2 (stearoyl-Coenzyme A desaturase 2)
- Elovl3 (ELOVL fatty acid elongase 3)
- Fasn (fatty acid synthase)
